tRNA (cytidine(32)-2'-O-ribose)-methyltransferase activity
Homo sapiens, Gene Ontology annotations

Catalysis of the reaction: cytidine(32) in tRNA + S-adenosyl-L-methionine = 2'-O-methylcytidine(32) in tRNA + S-adenosyl-L-homocysteine + H+.

Identifier: GO:0106339
Synonyms: tRNA (cytidine 32-2'-O)-methyltransferase activity; tRNA (cytidine(32)-2'-O)-methyltransferase activity
Parent terms: is a tRNA (cytidine) methyltransferase activity
Aspect: molecular function
Evidence codes: EXP inferred from experiment; IDA direct assay; IMP mutant phenotype

Genes annotated directly (1):
- FTSJ1 (FtsJ RNA 2'-O-methyltransferase 1): enables, EXP PMID:25404562; EXP PMID:26310293; IMP PMID:26310293; IDA PMID:32558197; 1 more
